Therapeutic Target Database, clinical trial target

Drugs by highest clinical status
Phase 2/3: Gavilimomab
Phase 2: [131I]-Metuximab

Function: Plays pivotal roles in spermatogenesis, embryo implantation, neural network formation and tumor progression. Stimulates adjacent fibroblasts to produce matrix metalloproteinases (MMPS). Seems to be a receptor for oligomannosidic glycans. In vitro, promotes outgrowth of astrocytic processes. Plays an important role in targeting the monocarboxylate transporters SLC16A1, SLC16A3, SLC16A8, SLC16A11 and SLC16A12 to the plasma membrane.
Class: Basigin protein
Synonyms: UNQ6505/PRO21383; Tumor cell-derived collagenase stimulatory factor; TCSF; OK blood group antigen; Leukocyte activation antigen M6; Extracellular matrix metalloproteinase inducer; EMMPRIN; 5F7
Gene: BSG
Target: Basigin (BSG)
